cellular aromatic compound metabolic process (part 2 of 2)
Homo sapiens, Harmonizome dataset GO Biological Process Annotations 2015

The chemical reactions and pathways involving aromatic compounds, any organic compound characterized by one or more planar rings, each of which contains conjugated double bonds and delocalized pi electrons, as carried out by individual cells. (Gene Ontology, GO_0006725)

Link: http://amigo.geneontology.org/amigo/term/GO:0006725
Set type: biological process

Genes, continued:
PAWR, PAX1, PAX2, PAX3, PAX4, PAX5, PAX6, PAX7, PAX8, PAX9, PAXBP1, PAXIP1, PAXX, PBRM1, PBX1, PBX2, PBX3, PBX4, PCBD1, PCBD2, PCBP1, PCBP2, PCBP3, PCF11, PCGF1,
PCGF2, PCGF3, PCGF5, PCGF6, PCK2, PCLAF, PCNA, PDCD11, PDCD7, PDE10A, PDE11A, PDE12, PDE1A, PDE1B, PDE2A, PDE3A, PDE3B, PDE4A, PDE4B, PDE4C, PDE4D, PDE5A, PDE6A, PDE6B, PDE7A,
PDE7B, PDE8A, PDE8B, PDGFB, PDPK1, PDX1, PDXK, PDXP, PEG3, PELO, PELP1, PER1, PER2, PER3, PERM1, PES1, PFAS, PGAP1, PGD, PGLS, PGM3, PGR, PHAX, PHB1, PHB2,
PHF1, PHF10, PHF11, PHF12, PHF13, PHF19, PHF2, PHF20, PHF21A, PHF3, PHF5A, PHF6, PHF8, PHOX2A, PHOX2B, PHRF1, PHTF1, PHTF2, PIAS1, PIAS2, PIAS3, PIAS4, PICK1, PIF1, PINX1,
PIPOX, PIR, PITX1, PITX2, PITX3, PIWIL1, PIWIL2, PIWIL4, PKLR, PKN1, PKN2, PKNOX1, PLAG1, PLAGL1, PLAGL2, PLD6, PLRG1, PMEL, PML, PMM1, PMM2, PMS1, PMS2, PNKP, PNMT,
PNN, PNP, PNPO, PNPT1, PNRC1, PNRC2, POLA1, POLA2, POLB, POLD1, POLD2, POLD3, POLD4, POLE, POLE2, POLE3, POLE4, POLG, POLG2, POLH, POLI, POLK, POLL, POLM, POLN,
POLQ, POLR1A, POLR1B, POLR1C, POLR1D, POLR1E, POLR1F, POLR1G, POLR1H, POLR2A, POLR2B, POLR2C, POLR2D, POLR2E, POLR2F, POLR2G, POLR2H, POLR2I, POLR2J, POLR2K, POLR2L, POLR2M, POLR3A, POLR3B, POLR3C,
POLR3D, POLR3F, POLR3G, POLR3GL, POLR3H, POLR3K, POLRMT, POM121, PON1, PON2, PON3, POP1, POP4, POP5, POP7, POT1, POU1F1, POU2AF1, POU2F1, POU2F2, POU2F3, POU3F1, POU3F2, POU3F3, POU3F4,
POU4F1, POU4F2, POU5F1, POU5F1B, POU5F2, POU6F1, POU6F2, PPA1, PPA2, PPARA, PPARD, PPARG, PPARGC1A, PPARGC1B, PPAT, PPCDC, PPCS, PPIA, PPIE, PPIG, PPIH, PPIL1, PPIL3, PPM1A, PPOX,
PPP1R10, PPP1R13L, PPP1R1B, PPP1R8, PPP1R9B, PPP2CA, PPP2R1A, PPP2R2A, PPP4R2, PPP5C, PPRC1, PPWD1, PQBP1, PRAME, PRDM1, PRDM10, PRDM12, PRDM13, PRDM14, PRDM15, PRDM16, PRDM2, PRDM4, PRDM5, PRDM6,
PRDM8, PRDM9, PREB, PRG3, PRIM1, PRIM2, PRIMPOL, PRKAA1, PRKAA2, PRKAG2, PRKCB, PRKDC, PRKN, PRKRA, PRM1, PRM2, PRMT5, PRMT6, PRMT7, PRORP, PROX1, PROX2, PRP4K, PRPF18, PRPF19,
PRPF3, PRPF31, PRPF38A, PRPF38B, PRPF39, PRPF4, PRPF40A, PRPF40B, PRPF6, PRPF8, PRPS1, PRPS1L1, PRPS2, PRPSAP1, PRPSAP2, PRR13, PRSS1, PRSS3, PRTFDC1, PSAT1, PSIP1, PSMC3IP, PSMC5, PSMD14, PSME4,
PSPC1, PSTK, PTBP1, PTBP3, PTCD1, PTCD2, PTF1A, PTGDR, PTGER3, PTGES3, PTGIS, PTGS2, PTH, PTHLH, PTMA, PTMS, PTOV1, PTPN14, PTS, PTTG1, PUDP, PUF60, PURA, PURB, PUS1,
PUS10, PUS3, PUS7, PUS7L, PUSL1, PWP1, PXDNL, PYM1, QARS, QDPR, QKI, QPRT, QRSL1, QTRT1, QTRT2, RAD1, RAD17, RAD18, RAD21, RAD21L1, RAD23A, RAD23B, RAD50, RAD51, RAD51AP1,
RAD51B, RAD51C, RAD51D, RAD52, RAD54B, RAD54L, RAD9A, RAD9B, RAE1, RAG1, RAG2, RALY, RAMAC, RAMP2, RAN, RANBP2, RARA, RARB, RARG, RARS1, RARS2, RASL11A, RAX, RAX2, RB1,
RB1CC1, RBBP4, RBBP5, RBBP7, RBBP8, RBFA, RBFOX1, RBFOX2, RBFOX3, RBL1, RBL2, RBM10, RBM11, RBM15B, RBM17, RBM20, RBM22, RBM23, RBM25, RBM26, RBM27, RBM28, RBM3, RBM38, RBM39,
RBM4, RBM4B, RBM5, RBM6, RBM8A, RBMS1, RBMS2, RBMX, RBMY1A1, RBMY1B, RBMY1D, RBMY1E, RBPJ, RBPJL, RBPMS, RBX1, RC3H1, RCBTB1, RCL1, RCOR1, RCOR2, RCOR3, RDM1, REC114, REC8,
RECQL, RECQL4, RECQL5, REL, RELA, RELB, REPIN1, RERE, REST, REV1, REV3L, REXO1, REXO2, REXO4, RFC1, RFC2, RFC3, RFC4, RFC5, RFK, RFWD3, RFX1, RFX2, RFX3, RFX4,
RFX5, RFX6, RFX8, RFXANK, RGS12, RHNO1, RHOXF1, RIDA, RING1, RIOX1, RIOX2, RIPPLY1, RIPPLY3, RLF, RLIM, RMI1, RMI2, RNASE1, RNASE11, RNASE2, RNASE3, RNASE4, RNASE6, RNASE7, RNASE8,
RNASEH1, RNASEH2A, RNASEH2B, RNASEH2C, RNASEK, RNASEL, RNASET2, RNF10, RNF111, RNF14, RNF168, RNF180, RNF2, RNF212, RNF4, RNF8, RNGTT, RNH1, RNLS, RNMT, RNPC3, RNPS1, RO60, RORA, RORC,
RP2, RP9, RPA1, RPA2, RPA3, RPA4, RPAIN, RPAP1, RPAP2, RPE, RPEL1, RPF1, RPF2, RPIA, RPL10, RPL10A, RPL11, RPL12, RPL13, RPL13A, RPL14, RPL15, RPL18, RPL18A, RPL19,
RPL21, RPL22, RPL23, RPL23A, RPL24, RPL26, RPL26L1, RPL27, RPL27A, RPL28, RPL29, RPL3, RPL30, RPL31, RPL32, RPL34, RPL35, RPL35A, RPL36, RPL36A, RPL37, RPL37A, RPL38, RPL39, RPL3L,
RPL4, RPL41, RPL5, RPL6, RPL7, RPL7A, RPL8, RPL9, RPLP0, RPLP1, RPLP2, RPP21, RPP25, RPP30, RPP38, RPP40, RPRD1B, RPS10, RPS11, RPS12, RPS13, RPS14, RPS15, RPS15A, RPS16,
RPS17, RPS18, RPS19, RPS2, RPS20, RPS21, RPS23, RPS24, RPS25, RPS27, RPS27A, RPS27L, RPS28, RPS29, RPS3, RPS3A, RPS4X, RPS4Y1, RPS5, RPS6, RPS7, RPS8, RPS9, RPSA, RPUSD1,
RPUSD2, RPUSD3, RPUSD4, RRAGC, RREB1, RRM1, RRM2, RRM2B, RRN3, RRP1, RRP1B, RRP36, RRP7A, RRP8, RRP9, RSAD1, RSF1, RSRC1, RTCA, RTCB, RTEL1, RTF1, RTRAF, RUNX1, RUNX1T1,
RUNX2, RUNX3, RUVBL1, RUVBL2, RXRA, RXRB, RXRG, RYBP, SAFB, SAFB2, SALL1, SALL2, SALL3, SALL4, SAMD4B, SAMHD1, SAMTOR, SAP130, SAP18, SAP25, SAP30, SAP30BP, SAP30L, SARNP, SARS1,
SARS2, SART1, SART3, SATB1, SATB2, SBDS, SBNO2, SCAF1, SCAF11, SCAF8, SCAI, SCAND1, SCAND3, SCMH1, SCML1, SCML2, SCML4, SCRT1, SCRT2, SCX, SCYL1, SEC14L2, SEH1L, SEM1, SEPSECS,
SERPINE1, SERTAD1, SERTAD2, SERTAD3, SESN2, SET, SETD1A, SETD1B, SETD2, SETD3, SETD7, SETDB1, SETMAR, SETSIP, SETX, SF1, SF3A1, SF3A2, SF3A3, SF3B1, SF3B2, SF3B3, SF3B4, SF3B5, SF3B6,
SFMBT1, SFPQ, SFR1, SFSWAP, SGF29, SHMT1, SHMT2, SHOX, SHPRH, SIM1, SIM2, SIN3A, SIN3B, SIRT1, SIRT2, SIRT7, SIX1, SIX3, SIX4, SIX5, SKI, SKIC8, SKIL, SKOR1, SKOR2,
SLBP, SLC11A2, SLC16A9, SLC17A1, SLC17A3, SLC19A1, SLC19A2, SLC19A3, SLC22A11, SLC22A12, SLC23A1, SLC23A2, SLC25A13, SLC25A25, SLC25A32, SLC25A33, SLC25A38, SLC25A39, SLC26A1, SLC26A2, SLC28A1, SLC28A2, SLC29A1, SLC29A2, SLC2A4RG,
SLC2A9, SLC30A9, SLC34A1, SLC35A3, SLC35B2, SLC35B3, SLC35D1, SLC45A2, SLC46A1, SLC50A1, SLC5A5, SLC6A3, SLIRP, SLTM, SLU7, SLX4, SMAD1, SMAD2, SMAD3, SMAD4, SMAD5, SMAD6, SMAD7, SMAD9, SMARCA1,
SMARCA2, SMARCA4, SMARCA5, SMARCAD1, SMARCAL1, SMARCB1, SMARCC1, SMARCC2, SMARCD2, SMARCD3, SMC1A, SMC2, SMC3, SMC4, SMC5, SMC6, SMG1, SMG5, SMG6, SMG7, SMG8, SMG9, SMNDC1, SMUG1, SMURF2,
SMYD1, SMYD2, SNAI2, SNAI3, SNAPC1, SNAPC2, SNAPC3, SNAPC4, SNAPC5, SNCA, SNCAIP, SNCB, SND1, SNF8, SNIP1, SNRNP200, SNRNP25, SNRNP27, SNRNP35, SNRNP40, SNRNP48, SNRNP70, SNRPA, SNRPA1, SNRPB,
SNRPB2, SNRPC, SNRPD1, SNRPD2, SNRPD3, SNRPE, SNRPF, SNRPG, SNRPN, SNU13, SNUPN, SNW1, SOHLH1, SON, SOX1, SOX10, SOX11, SOX12, SOX13, SOX14, SOX15, SOX17, SOX18, SOX2, SOX21,
SOX3, SOX30, SOX4, SOX5, SOX6, SOX7, SOX8, SOX9, SP1, SP100, SP110, SP2, SP3, SP4, SP5, SP6, SP7, SP8, SP9, SPATA22, SPATA24, SPDEF, SPEN, SPHAR, SPI1,
SPIB, SPIC, SPIDR, SPIN1, SPO11, SPOCD1, SPR, SPRTN, SPTA1, SPTB, SPZ1, SQLE, SRA1, SRBD1, SRCAP, SRD5A2, SREBF1, SREBF2, SREK1, SREK1IP1, SRF, SRFBP1, SRPK1, SRPK2, SRRM1,
SRRM2, SRRM4, SRRT, SRSF1, SRSF10, SRSF11, SRSF2, SRSF3, SRSF4, SRSF5, SRSF6, SRSF7, SRSF8, SRSF9, SRY, SS18, SS18L1, SSB, SSBP1, SSBP3, SSRP1, SSU72, SSX1, SSX3, SSX5,
SSX7, ST18, STAR, STAT1, STAT2, STAT3, STAT4, STAT5A, STAT5B, STAT6, STN1, STOML2, STRA13, STRA8, STUB1, SUB1, SUCLA2, SUDS3, SUGP1, SUGP2, SULT1A1, SULT1A2, SULT1B1, SULT1C2, SULT1C4,
SULT1E1, SULT2A1, SULT2B1, SULT4A1, SUMO1, SUPT16H, SUPT3H, SUPT4H1, SUPT5H, SUPT6H, SUPT7L, SUPV3L1, SURF1, SUV39H1, SUV39H2, SUZ12, SWAP70, SWI5, SWSAP1, SYCE3, SYCP1, SYF2, SYMPK, SYNCRIP, TAAR1,
TADA1, TADA2A, TADA2B, TADA3, TAF1, TAF10, TAF11, TAF12, TAF13, TAF1A, TAF1B, TAF1C, TAF1D, TAF1L, TAF2, TAF3, TAF4, TAF4B, TAF5, TAF5L, TAF6, TAF6L, TAF7, TAF8, TAF9,
TAF9B, TAL1, TAL2, TALDO1, TAOK1, TAOK3, TARBP1, TARBP2, TARDBP, TARS1, TARS2, TARS3, TAT, TATDN1, TATDN2, TATDN3, TBL1X, TBL1XR1, TBL1Y, TBL3, TBP, TBPL1, TBPL2, TBR1, TBX1,
TBX10, TBX15, TBX18, TBX19, TBX2, TBX20, TBX21, TBX22, TBX3, TBX4, TBX5, TBX6, TBXT, TCEA1, TCEA2, TCEA3, TCEAL1, TCEAL2, TCEAL3, TCEAL4, TCEAL5, TCEAL7, TCEAL8, TCEANC, TCEANC2,
TCERG1, TCF12, TCF15, TCF19, TCF20, TCF21, TCF24, TCF25, TCF3, TCF4, TCF7, TCF7L1, TCF7L2, TCFL5, TCIRG1, TCN1, TCN2, TCOF1, TCP10L, TDG, TDO2, TDP1, TDP2, TDRD1, TDRD12,
TDRD5, TDRD6, TDRD9, TDRKH, TEAD1, TEAD2, TEAD3, TEAD4, TEF, TEFM, TENM1, TENT2, TENT4A, TENT4B, TEP1, TERF1, TERF2, TERF2IP, TERT, TET1, TET2, TET3, TEX11, TEX12, TFAM,
TFAP2A, TFAP2B, TFAP2C, TFAP2D, TFAP2E, TFAP4, TFB1M, TFB2M, TFCP2, TFCP2L1, TFDP1, TFDP2, TFDP3, TFE3, TFEB, TFEC, TFIP11, TFPT, TG, TGDS, TGFB1, TGFB1I1, TGFB2, TGIF1, TGIF2LX,
TGIF2LY, TGS1, TH, THAP1, THAP11, THAP7, THAP9, THG1L, THOC1, THOC2, THOC3, THOC5, THOC6, THOC7, THRA, THRAP3, THRB, THRSP, THTPA, TICRR, TIMELESS, TINF2, TIPIN, TJP2, TK1,
TK2, TKT, TKTL1, TLE1, TLE2, TLE3, TLE4, TLE5, TLX2, TMEM14C, TMEM18, TMF1, TNFAIP1, TNFRSF1A, TNIP2, TNP1, TONSL, TOP1, TOP1MT, TOP2A, TOP2B, TOP3A, TOP3B, TOPBP1, TOPORS,
TOX2, TOX3, TP53, TP53BP1, TP53I3, TP53INP1, TP53INP2, TP53RK, TP63, TP73, TPH1, TPH2, TPI1, TPK1, TPMT, TPO, TPR, TPRKB, TRA2A, TRA2B, TRAF7, TRAPPC2, TRDMT1, TRERF1, TREX1,
TREX2, TRH, TRIB3, TRIM22, TRIM24, TRIM27, TRIM28, TRIM29, TRIM33, TRIM37, TRIM71, TRIP11, TRIP12, TRIP13, TRIP4, TRIP6, TRIT1, TRMT1, TRMT10A, TRMT10C, TRMT11, TRMT13, TRMT1L, TRMT2A, TRMT2B,
TRMT44, TRMT5, TRMT6, TRMT61A, TRMT61B, TRMT9B, TRMU, TRNP1, TRNT1, TRPC1, TRPS1, TRPT1, TRRAP, TRUB1, TRUB2, TSC22D1, TSC22D4, TSEN15, TSEN2, TSEN34, TSEN54, TSHZ1, TSHZ2, TSHZ3, TSLIG1,
TSN, TSNAX, TSPO, TSPYL2, TSR2, TSR3, TSSK6, TTC5, TTF1, TTF2, TTLL5, TTN, TUT1, TUT4, TUT7, TWIST1, TWIST2, TWNK, TXK, TXLNG, TXN, TXNIP, TXNL4A, TXNRD1, TYMP,
TYMS, TYR, TYRP1, TYW1, TYW1B, TYW2, TYW3, TYW5, U2AF1L4, U2AF2, U2SURP, UAP1, UBA52, UBB, UBC, UBE2A, UBE2B, UBE2D1, UBE2D3, UBE2L3, UBE2N, UBE2NL, UBE2T, UBE2U, UBE2V2,
UBE2W, UBL5, UBP1, UBR5, UBTF, UCHL5, UCK1, UCK2, UCKL1, UCN2, UGDH, UGGT1, UGGT2, UGP2, UGT1A1, UGT1A4, UGT1A7, UGT1A8, UHRF1, UIMC1, UMPS, UNCX, UNG, UPB1, UPF1,
UPF2, UPF3A, UPF3B, UPP1, UPP2, UPRT, UQCRB, UQCRC1, UQCRC2, UQCRH, URAD, URI1, URM1, UROC1, UROD, UROS, USB1, USF1, USF2, USP1, USP10, USP16, USP21, USP22, USP28,
USP3, USP39, USP47, USP49, USP7, USP9X, UTF1, UTP11, UTP14A, UTP14C, UTP15, UTP18, UTP20, UTP23, UTP25, UTP3, UTP4, UTP6, UVRAG, UVSSA, UXS1, UXT, VARS1, VARS2, VAX1,
VAX2, VCP, VDR, VEZF1, VGLL1, VGLL2, VGLL3, VGLL4, VIPAS39, VIRMA, VOPP1, VPS25, VPS36, VPS72, VPS9D1, VRTN, VSX1, VSX2, WAC, WARS1, WARS2, WASL, WBP11, WBP4, WDHD1,
WDR12, WDR3, WDR33, WDR36, WDR4, WDR46, WDR48, WDR5, WDR55, WDR74, WDR77, WDR83, WRN, WRNIP1, WT1, WTAP, WTIP, WWC1, WWTR1, XAB2, XBP1, XDH, XPA, XPC, XRCC1,
XRCC2, XRCC3, XRCC4, XRCC5, XRCC6, XRN1, XRN2, YAF2, YAP1, YARS1, YARS2, YBEY, YBX1, YBX2, YBX3, YEATS4, YLPM1, YTHDC2, YY1, YY1AP1, YY2, ZBED6, ZBTB1, ZBTB10, ZBTB11,
ZBTB12, ZBTB14, ZBTB16, ZBTB17, ZBTB18, ZBTB2, ZBTB20, ZBTB21, ZBTB22, ZBTB24, ZBTB25, ZBTB26, ZBTB3, ZBTB32, ZBTB33, ZBTB34, ZBTB35, ZBTB37, ZBTB38, ZBTB39, ZBTB4, ZBTB40, ZBTB41, ZBTB42, ZBTB43,
ZBTB44, ZBTB45, ZBTB46, ZBTB47, ZBTB48, ZBTB49, ZBTB5, ZBTB6, ZBTB7A, ZBTB7B, ZBTB8A, ZBTB8B, ZBTB9, ZC3H12A, ZC3H12B, ZC3H12C, ZC3H12D, ZC3H3, ZC3H8, ZCCHC12, ZCCHC8, ZCRB1, ZEB1, ZEB2, ZFAT,
ZFC3H1, ZFHX2, ZFHX3, ZFHX4, ZFP1, ZFP14, ZFP2, ZFP28, ZFP3, ZFP30, ZFP36, ZFP36L1, ZFP36L2, ZFP37, ZFP41, ZFP42, ZFP57, ZFP62, ZFP64, ZFP69, ZFP69B, ZFP82, ZFP90, ZFP92, ZFPM1,
ZFPM2, ZFX, ZFY, ZFYVE26, ZGLP1, ZGPAT, ZHX1, ZHX2, ZHX3, ZIC1, ZIC2, ZIC3, ZIK1, ZIM2, ZIM3, ZKSCAN1, ZKSCAN2, ZKSCAN3, ZKSCAN4, ZKSCAN5, ZKSCAN7, ZKSCAN8, ZMAT5, ZMIZ1, ZMIZ2,
ZMYM2, ZMYND11, ZMYND15, ZNF10, ZNF100, ZNF101, ZNF107, ZNF112, ZNF114, ZNF117, ZNF12, ZNF121, ZNF124, ZNF132, ZNF133, ZNF134, ZNF135, ZNF136, ZNF138, ZNF14, ZNF140, ZNF141, ZNF142, ZNF143, ZNF148,
ZNF154, ZNF155, ZNF157, ZNF16, ZNF160, ZNF165, ZNF169, ZNF17, ZNF174, ZNF175, ZNF18, ZNF180, ZNF181, ZNF182, ZNF184, ZNF189, ZNF19, ZNF195, ZNF197, ZNF2, ZNF20, ZNF200, ZNF202, ZNF205, ZNF208,
ZNF211, ZNF212, ZNF213, ZNF214, ZNF215, ZNF217, ZNF219, ZNF22, ZNF221, ZNF222, ZNF223, ZNF224, ZNF225, ZNF226, ZNF227, ZNF229, ZNF23, ZNF230, ZNF232, ZNF233, ZNF234, ZNF235, ZNF236, ZNF239, ZNF24,
ZNF248, ZNF25, ZNF250, ZNF251, ZNF253, ZNF254, ZNF256, ZNF257, ZNF26, ZNF260, ZNF263, ZNF264, ZNF266, ZNF267, ZNF268, ZNF273, ZNF274, ZNF275, ZNF276, ZNF277, ZNF28, ZNF280A, ZNF280B, ZNF280C, ZNF280D,
ZNF281, ZNF282, ZNF283, ZNF284, ZNF285, ZNF286A, ZNF286B, ZNF287, ZNF292, ZNF296, ZNF3, ZNF30, ZNF300, ZNF302, ZNF304, ZNF311, ZNF316, ZNF317, ZNF318, ZNF319, ZNF32, ZNF320, ZNF322, ZNF324, ZNF324B,
ZNF326, ZNF329, ZNF331, ZNF333, ZNF334, ZNF335, ZNF337, ZNF33A, ZNF33B, ZNF34, ZNF341, ZNF343, ZNF345, ZNF347, ZNF35, ZNF350, ZNF354A, ZNF354B, ZNF354C, ZNF358, ZNF362, ZNF366, ZNF367, ZNF37A, ZNF382,
ZNF383, ZNF384, ZNF385A, ZNF391, ZNF394, ZNF395, ZNF396, ZNF397, ZNF398, ZNF404, ZNF407, ZNF408, ZNF41, ZNF410, ZNF414, ZNF415, ZNF416, ZNF417, ZNF418, ZNF419, ZNF420, ZNF423, ZNF425, ZNF426, ZNF429,
ZNF43, ZNF430, ZNF431, ZNF432, ZNF433, ZNF436, ZNF438, ZNF439, ZNF44, ZNF440, ZNF441, ZNF442, ZNF443, ZNF444, ZNF445, ZNF446, ZNF449, ZNF45, ZNF451, ZNF454, ZNF460, ZNF461, ZNF462, ZNF467, ZNF468,
ZNF469, ZNF470, ZNF471, ZNF473, ZNF479, ZNF48, ZNF480, ZNF483, ZNF484, ZNF485, ZNF486, ZNF488, ZNF490, ZNF491, ZNF492, ZNF493, ZNF496, ZNF497, ZNF500, ZNF501, ZNF502, ZNF503, ZNF506, ZNF507, ZNF510,
ZNF511, ZNF512, ZNF512B, ZNF513, ZNF514, ZNF516, ZNF517, ZNF518A, ZNF518B, ZNF519, ZNF521, ZNF524, ZNF526, ZNF527, ZNF528, ZNF529, ZNF530, ZNF532, ZNF534, ZNF536, ZNF540, ZNF541, ZNF543, ZNF544, ZNF546,
ZNF547, ZNF548, ZNF549, ZNF550, ZNF551, ZNF552, ZNF554, ZNF555, ZNF556, ZNF557, ZNF558, ZNF559, ZNF560, ZNF561, ZNF562, ZNF563, ZNF564, ZNF565, ZNF566, ZNF567, ZNF568, ZNF569, ZNF57, ZNF570, ZNF571,
ZNF572, ZNF573, ZNF574, ZNF575, ZNF576, ZNF577, ZNF578, ZNF579, ZNF580, ZNF581, ZNF582, ZNF583, ZNF584, ZNF585A, ZNF585B, ZNF586, ZNF587, ZNF592, ZNF593, ZNF594, ZNF596, ZNF597, ZNF599, ZNF600, ZNF605,
ZNF606, ZNF607, ZNF610, ZNF611, ZNF613, ZNF614, ZNF615, ZNF616, ZNF618, ZNF619, ZNF620, ZNF621, ZNF623, ZNF624, ZNF625, ZNF626, ZNF627, ZNF628, ZNF629, ZNF630, ZNF638, ZNF639, ZNF641, ZNF644, ZNF646,
ZNF648, ZNF649, ZNF652, ZNF653, ZNF654, ZNF655, ZNF658, ZNF660, ZNF662, ZNF664, ZNF665, ZNF667, ZNF668, ZNF669, ZNF670, ZNF671, ZNF672, ZNF674, ZNF675, ZNF676, ZNF677, ZNF679, ZNF680, ZNF681, ZNF682,
ZNF683, ZNF684, ZNF687, ZNF688, ZNF689, ZNF69, ZNF692, ZNF696, ZNF697, ZNF699, ZNF7, ZNF70, ZNF700, ZNF701, ZNF703, ZNF705A, ZNF705D, ZNF705G, ZNF707, ZNF708, ZNF709, ZNF71, ZNF710, ZNF711, ZNF713,
ZNF714, ZNF716, ZNF718, ZNF721, ZNF726, ZNF727, ZNF729, ZNF730, ZNF732, ZNF735, ZNF736, ZNF737, ZNF74, ZNF740, ZNF746, ZNF749, ZNF750, ZNF75A, ZNF75D, ZNF76, ZNF761, ZNF763, ZNF764, ZNF765, ZNF766,
ZNF768, ZNF77, ZNF770, ZNF771, ZNF772, ZNF773, ZNF774, ZNF775, ZNF776, ZNF777, ZNF778, ZNF780A, ZNF780B, ZNF781, ZNF782, ZNF784, ZNF785, ZNF786, ZNF787, ZNF789, ZNF79, ZNF790, ZNF791, ZNF792, ZNF793,
ZNF799, ZNF8, ZNF80, ZNF800, ZNF805, ZNF808, ZNF81, ZNF812P, ZNF813, ZNF816, ZNF821, ZNF823, ZNF827, ZNF829, ZNF83, ZNF830, ZNF835, ZNF836, ZNF837, ZNF84, ZNF841, ZNF844, ZNF845, ZNF846, ZNF85,
ZNF850, ZNF860, ZNF862, ZNF865, ZNF875, ZNF878, ZNF879, ZNF883, ZNF891, ZNF90, ZNF91, ZNF92, ZNF93, ZNF98, ZNF99, ZPR1, ZRANB2, ZRANB3, ZRSR2, ZSCAN1, ZSCAN10, ZSCAN16, ZSCAN18, ZSCAN2, ZSCAN20,
ZSCAN21, ZSCAN22, ZSCAN23, ZSCAN25, ZSCAN26, ZSCAN29, ZSCAN30, ZSCAN31, ZSCAN32, ZSCAN4, ZSCAN5A, ZSCAN5B, ZSCAN9, ZSWIM7, ZXDA, ZXDB, ZXDC, ZZZ3
